Organism: Homo sapiens
Source: Rat Genome Database disease ontology annotations
Evidence codes: IAGP association of genotype and phenotype

Genes annotated directly (1):
- SLC52A3 (solute carrier family 52 member 3): IAGP from OMIM; IAGP from ClinVar PMID:20206331; IAGP from ClinVar PMID:21110228; 4 more

Disease: Fazio-Londe disease
A progressive bulbar palsy that is characterized by motor, sensory and cranial neuronopathy and that has material basis in homozygous mutation in the C20ORF54 gene on chromosome 20p13.
Identifier: DOID:0080632
Synonyms: childhood progressive bulbar palsy; Fazio Londe syndrome; progressive bulbar palsy of childhood; riboflavin transporter deficiency neuronopathy
Parent terms: is a autosomal recessive disease; is a progressive bulbar palsy
